ZNF586 (zinc finger protein 586)
Homo sapiens, ChEA3 tissue library, ovary

Content: genes co-expressed with the factor in samples of this tissue

Co-expressed genes (300):
EGLN1P1, SPATA21, TLR6, PLCB2, HCLS1, RP11-291L22.9, BCRP7, RP11-439L8.2, BEST1, WDFY4, CCDC157, LGMNP1, SH2D3C, TRANK1, NCKAP1L, MEF2C, RUNDC1, RP11-177C12.4, MVB12B, PIK3R6, HMCN2, GMIP, TMC8, ACAP1, SPATA6,
CD52, FTH1P2, WFDC1, MYO1G, APOBR, ARRB2, CTD-2410N18.5, PTK2B, DLX6, AC145141.1, ITGAM, SIPA1, ITGAX, VENTX, STAC3, RP11-497H16.7, ADCY4, CD99P1, TRBC1, LAIR1, TIGIT, RASSF2, ZNF776, IL4R, SLC22A20P,
CD3E, STXBP2, ARHGAP45, LCP2, SCML4, MAP2K7, ERMARD, GPR155, MYH11, MPEG1, FCMR, CARD11, SPATA2P1, NLRP1, ATG16L2, FCGR3A, ZNF587, DOCK8, HRH2, DACT3, S1PR4, PDE1B, C2orf81, AC013264.1, ZMAT5,
ZNF552, HCK, JAML, PIK3CD, RASGEF1B, NLRC5, KIAA0513, TAS2R62P, IRF8, GVQW1, LST1, ARHGAP42P5, SLC2A5, TRBV12-3, TLR1, LMOD1, CD28, EEF1A1P9, SPACA9, SH3BP2, CSF2RB, PHC2, CTD-2583A14.10, FGD2, NCF4,
NBEAL2, CELF2, ITGAL, DOK3, HNRNPCP6, PIK3R5, CXCR5, GRIFIN, TBC1D22A, GIMAP1, NPM1P14, TMEM71, ITGB2, LRRC25, FMNL1, STAB1, HAUS1P2, SIGLEC10, LDB3, HSP90B2P, IGHA2, PIK3AP1, DLGAP3, CD37, HLA-K,
OR7E125P, KLHDC4, ABO, HLX, GYG2P1, CORO1A, P2RX1, PLXDC1, ARHGAP30, PARVG, LTB4R, INPP5D, SPIDR, RP1-130L23.1, AC012454.4, KDM2A, SLC35E2A, DENND3, PLVAP, TPI1P3, DOK1, ZAP70, MMP25, NLRC3, SDHCP1,
MANSC1, CD300LF, KRT18P59, IFFO1, PTPN3, DRICH1, CSTL1, BTNL3, CCNL1, CTD-3088G3.8, ABTB1, RELT, LDB2, CTB-50L17.14, DHRS12, CD163, HLA-H, RP11-12J10.3, LYPLA1P3, IL16, CD53, MKNK1, AKNA, OR4A3P, TMPRSS5,
NLGN4Y, CD93, ACTBP8, CTD-3187F8.15, ALOX5, SLA, SASH3, TUBBP2, CYTH4, CYP4F29P, CACNA1H, AC092568.1, ANKRD44, SHKBP1, KIF21B, JAK3, CLC, SPATA31F2P, WAS, STK11, GABRA1, RP11-34P1.1, POU2F2, TBC1D27P, LRRC74B,
NPIPB4, DCLK3, HPS1, BRD3OS, PIP5K1C, OLFML2A, TRPS1, AL023875.1, LRRK2, RP11-252A24.2, LINC01347, SLC17A4, NAAA, HSPB1, GPN2, RIPOR2, ELFN1, PTPRE, ZNF483, ADCY7, LILRB3, RP11-274B21.13, RP11-736I10.2, AC092638.2, PRKCB,
C16orf54, LIMD2, OSTCP8, CHRDL2, LGALS9, TSGA13, IRAG1, DOCK10, ENGASE, RASAL3, AL121578.7, MICAL1, CPEB3, CASP16P, RP11-356C4.6, RP11-574F21.3, RP5-859M6.1, NHSL2, DYSF, INKA2, TBX4, ZNF75A, VPS53, CCDC88B, AC109344.1,
NAPSB, RP11-20P5.2, CCDC32, RP11-457D20.2, RP11-632K21.6, TTLL9, RP11-226P1.1, TRAF3IP3, RP11-101O6.2, IGHA1, OAZ3, VPS37B, YWHAZP7, CHCHD2P8, ERG, CTC-527H23.1, CTSS, LAPTM5, CD3D, GLCCI1, PIEZO1P2, VAV1, HIVEP3, CCL21, SIGLEC26P,
SMAP2, AC010886.2, BUB1P1, RNF175, TTLL3, RPL3P5, RNASEL, WWOX, PGS1, AC005105.2, MYD88, GTF2H2, PCP2, AC013474.4, RP3-369A17.6, MAP3K3, OR13C6P, SH3D19, RBFOX3, RP1-229K20.8, VDAC1P9, PDLIM3, TRPM2, IGHD, CD48
